Organism: Mus musculus
Source: Enrichr library MGI Mammalian Phenotype 2017
Set type: genes associated with a phenotype

Genes (80):
- Oxt (oxytocin)
- Zfp521 (zinc finger protein 521)
- Reln (reelin)
- Oprm1 (opioid receptor, mu 1)
- Trpm2 (transient receptor potential cation channel, subfamily M, member 2)
- Grin3b (glutamate receptor, ionotropic, NMDA3B)
- Mapk8ip2 (mitogen-activated protein kinase 8 interacting protein 2)
- Syn3 (synapsin III)
- Nipal3 (NIPA-like domain containing 3)
- Crhr2 (corticotropin releasing hormone receptor 2)
- C9orf72 (C9orf72, member of C9orf72-SMCR8 complex)
- Tsc1 (TSC complex subunit 1)
- Esr1 (estrogen receptor 1 (alpha))
- Gria1 (glutamate receptor, ionotropic, AMPA1 (alpha 1))
- Rln3 (relaxin 3)
- C12ORF10
- Pde11a (phosphodiesterase 11A)
- Grin2b (glutamate receptor, ionotropic, NMDA2B (epsilon 2))
- Stx1a (syntaxin 1A (brain))
- Arhgap32 (Rho GTPase activating protein 32)
- Eif4ebp2 (eukaryotic translation initiation factor 4E binding protein 2)
- Ehmt1 (euchromatic histone methyltransferase 1)
- Prss12 (serine protease 12 neurotrypsin (motopsin))
- Npas3 (neuronal PAS domain protein 3)
- En2 (engrailed 2)
- Shank2 (SH3 and multiple ankyrin repeat domains 2)
- Syn1 (synapsin I)
- Nrcam (neuronal cell adhesion molecule)
- Apba2 (amyloid beta precursor protein binding family A member 2)
- Pde10a (phosphodiesterase 10A)
- Maoa (monoamine oxidase A)
- Vps13a (vacuolar protein sorting 13A)
- Srgap3 (SLIT-ROBO Rho GTPase activating protein 3)
- Brinp1 (bone morphogenic protein/retinoic acid inducible neural specific 1)
- Syn2 (synapsin II)
- Grpr (gastrin releasing peptide receptor)
- Mbd5 (methyl-CpG binding domain protein 5)
- Nlgn3 (neuroligin 3)
- Slc18a3 (solute carrier family 18 (vesicular monoamine), member 3)
- Nat8l (N-acetyltransferase 8-like)
- Nrxn2 (neurexin II)
- L1cam (L1 cell adhesion molecule)
- Dlg4 (discs large MAGUK scaffold protein 4)
- Gng8 (guanine nucleotide binding protein (G protein), gamma 8)
- Avpr1b (arginine vasopressin receptor 1B)
- Cacna1c (calcium channel, voltage-dependent, L type, alpha 1C subunit)
- Itpr3 (inositol 1,4,5-triphosphate receptor 3)
- Csk (c-src tyrosine kinase)
- Tbr1 (T-box brain transcription factor 1)
- Bckdk (branched chain ketoacid dehydrogenase kinase)
- Crebrf (CREB3 regulatory factor)
- Shank3 (SH3 and multiple ankyrin repeat domains 3)
- Cadps2 (Ca2+-dependent activator protein for secretion 2)
- Nbea (neurobeachin)
- Ptger1 (prostaglandin E receptor 1 (subtype EP1))
- Dock7 (dedicator of cytokinesis 7)
- Disc1 (disrupted in schizophrenia 1)
- Cpap (centrosome assembly and centriole elongation protein)
- Ucn3 (urocortin 3)
- Pink1 (PTEN induced putative kinase 1)
- Tsc2 (TSC complex subunit 2)
- Crebbp (CREB binding protein)
- Gnao1 (guanine nucleotide binding protein, alpha O)
- Prex1 (phosphatidylinositol-3,4,5-trisphosphate-dependent Rac exchange factor 1)
- Slc6a4 (solute carrier family 6 (neurotransmitter transporter, serotonin), member 4)
- Gria4 (glutamate receptor, ionotropic, AMPA4 (alpha 4))
- Mecp2 (methyl CpG binding protein 2)
- Avpr1a (arginine vasopressin receptor 1A)
- Lrrtm1 (leucine rich repeat transmembrane neuronal 1)
- Grn (granulin)
- Lpar5 (lysophosphatidic acid receptor 5)
- Srr (serine racemase)
- Il6 (interleukin 6)
- Pten (phosphatase and tensin homolog)
- Fmr1 (fragile X messenger ribonucleoprotein 1)
- Wfs1 (wolframin ER transmembrane glycoprotein)
- Mchr1 (melanin-concentrating hormone receptor 1)
- Mdk (midkine)
- Chrnb2 (cholinergic receptor nicotinic beta 2 subunit)
- Oxtr (oxytocin receptor)

Gene list: MP:0001360 abnormal social investigation
